PROCAINAMIDE HYDROCHLORIDE
Homo sapiens, DGIdb

Targets (10):
- SCN10A (sodium voltage-gated channel alpha subunit 10): blocker; ChEMBL
- SCN11A (sodium voltage-gated channel alpha subunit 11): blocker; ChEMBL
- SCN1A (sodium voltage-gated channel alpha subunit 1): blocker; ChEMBL
- SCN2A (sodium voltage-gated channel alpha subunit 2): blocker; ChEMBL
- SCN3A (sodium voltage-gated channel alpha subunit 3): blocker; ChEMBL
- SCN4A (sodium voltage-gated channel alpha subunit 4): blocker; ChEMBL
- SCN5A (sodium voltage-gated channel alpha subunit 5): blocker; ChEMBL
- SCN7A (sodium voltage-gated channel alpha subunit 7): blocker; ChEMBL
- SCN8A (sodium voltage-gated channel alpha subunit 8): blocker; ChEMBL
- SCN9A (sodium voltage-gated channel alpha subunit 9): blocker; ChEMBL
